Organism: Xenopus tropicalis
Source: Alliance of Genome Resources disease annotations
Evidence codes: IEA electronic annotation

Associated genes (5):
- hnrnpa1 (heterogeneous nuclear ribonucleoprotein A1): implicated via orthology, IEA based on HNRNPA1 (Hsa)
- hnrnpab (heterogeneous nuclear ribonucleoprotein A/B): implicated via orthology, IEA based on HRP1 (Sce)
- hnrnpd (heterogeneous nuclear ribonucleoprotein D): implicated via orthology, IEA based on HRP1 (Sce)
- msi1 (musashi RNA binding protein 1): implicated via orthology, IEA based on HRP1 (Sce)
- msi2 (musashi RNA binding protein 2): implicated via orthology, IEA based on HRP1 (Sce)

Disease: amyotrophic lateral sclerosis type 20
An amyotrophic lateral sclerosis with juvenile onset that has material basis in mutation in the HNRNPA1 gene on chromosome 12.
Identifier: DOID:0060211
Synonyms: ALS20; amyotrophic lateral sclerosis 20
Parent terms: is a amyotrophic lateral sclerosis
